Organism: Homo sapiens
Source: Enrichr library ProteomicsDB 2020
Set type: proteins with high abundance in a cell line or tissue by mass spectrometry
Resource: https://www.proteomicsdb.org/

Genes (178):
CAPS, HPCAL1, SLC26A2, CASZ1, TTC13, C1QBP, PHLDB1, MAGEA4, POLI, CLMN, RGL2, RUVBL1, ANXA1, COASY, FARP1, VIM, LMTK2, SENP6, SPRY4, GNG12, RAD54L2, TRERF1, PYGB, NCOA6, LARP6,
GPNMB, GPAT3, TNRC18, AMACR, TTC21B, LOXL4, CAPNS1, BCOR, FBXO11, IL13RA2, AMOTL1, BCAS3, PHC2, CHPT1, PRKD1, RPL10A, HDGF, UROD, TCF12, PDLIM3, GSN, CBFA2T2, SIK2, KDM6A, H1-2,
DYNLL1, STX16, NHSL1, KHDRBS1, PLXNA2, ZHX3, PHF12, BANF1, GEMIN7, PLOD3, HNRNPK, TPCN1, UBQLN4, CHCHD4, EVI5, MAPK1IP1L, ALDH1A3, STOML2, MANBAL, CTSL, ACTB, PXN, ADAT1, NAF1, ETHE1,
PABPN1, GPRC5A, UBXN6, COL4A2, CDK2AP1, HSBP1, GTF2IRD1, NAP1L1, ZBTB2, CTNNA2, RAB11B, TBX3, HAPLN1, SNX14, THEM4, TNRC6C, CRCP, RCN2, PRKCSH, SEC61G, NDUFAB1, NPM1, MTAP, AHDC1, NUCKS1,
CADM4, SLC4A7, YIPF2, COL4A1, INPP5F, PHF21A, FAAP100, SUFU, ELOVL1, EHBP1, DNM1, CA5B, STRA6, PDHB, CDK16, BSCL2, S100B, ATP5MF, FRMD6, NDEL1, C5orf24, S100A1, EIF5A, UBE2N, RPLP0,
RNF5, MANSC1, SOX10, NES, SVIL, FAU, CRTC1, QDPR, PSMD14, SOD3, SH3BGRL3, STARD13, SH3PXD2A, BARD1, PPM1G, NACA, MT2A, FMNL3, MELTF, IRS2, ACTG1, CABP7, THTPA, EPC1, ARHGAP39,
PRAF2, PNPLA2, RPLP1, TOMM6, MOCOS, FCER1G, TUBB3, LYST, PDE1C, ERO1B, LMNA, AKT3, ZNF316, OSBPL10, RPLP2, UQCRFS1, LATS1, PIGG, SYNM, WDTC1, REST, TBL1X, SREBF2, USP40, CSPP1,
MZT2B, CSPG4, ERCC6

Gene list: Melanoma A-375 BTO:0002806 DEWinfluence 90s Rep2
